CD79A (Homo sapiens): relations recorded in curated interaction databases

CD79A interacts with ABCD4 (BioGRID) [PMID 33961781]; ABHD18 (IntAct/BioGRID) [PMID 28514442, 33961781]; ACAD8 (BioGRID) [PMID 33961781]; ADIPOQ (IntAct/BioGRID) [PMID 32296183]; AGTRAP (IntAct/BioGRID) [PMID 32296183]; ALG10 (IntAct/BioGRID) [PMID 32296183]; ALG10B (IntAct/BioGRID) [PMID 32296183]; ALG3 (IntAct/BioGRID) [PMID 32296183]; AMBP (BioGRID) [PMID 6196366, 9183005]; APOD (IntAct/BioGRID) [PMID 32296183]; AQP1 (IntAct/BioGRID) [PMID 32296183]; AQP3 (IntAct/BioGRID) [PMID 32296183]; ATG16L1 (BioGRID) [PMID 30196744]; ATP23 (IntAct/BioGRID) [PMID 28514442, 33961781]; ATP6V0C (IntAct/BioGRID) [PMID 32296183]; AURKB (BioGRID) [PMID 33961781]; BCAM (IntAct/BioGRID) [PMID 28514442, 33961781]; BCL2L2 (IntAct/BioGRID) [PMID 32296183]; BCL2L2-PABPN1 (IntAct/BioGRID) [PMID 32296183]; BDH1 (IntAct/BioGRID) [PMID 28514442]; BET1 (IntAct/BioGRID) [PMID 32296183]; BLK (BioGRID/HPRD) [PMID 1506682, 7592958]; BLNK (BioGRID/HPRD) [PMID 11449366, 11909947, 21822214]; BRICD5 (IntAct/BioGRID) [PMID 32296183]; BTN2A2 (IntAct/BioGRID) [PMID 32296183].
CD79A interacts with C14orf180 (IntAct/BioGRID) [PMID 32296183]; C1GALT1 (BioGRID) [PMID 32296183]; C2CD2L (IntAct/BioGRID) [PMID 32296183]; C4orf3 (IntAct/BioGRID) [PMID 32296183]; CCDC167 (IntAct/BioGRID) [PMID 32296183]; CD19 (BioGRID/HPRD) [PMID 9120258]; CD5 (HPRD) [PMID 7512031]; CD79B (BioGRID/HPRD) [PMID 1591006, 7516335, 7688784, 9531288, 10933390, 12886015]; CDC45 (BioGRID) [PMID 33961781]; CDIPT (IntAct/BioGRID) [PMID 32296183]; CDYL (IntAct/BioGRID) [PMID 28514442, 33961781]; CLDN1 (IntAct/BioGRID) [PMID 32296183]; CLN6 (IntAct/BioGRID) [PMID 32296183]; CMTM5 (IntAct/BioGRID) [PMID 32296183]; CMTM7 (IntAct/BioGRID) [PMID 32296183]; CNIH1 (IntAct/BioGRID) [PMID 32296183]; CNIH3 (IntAct/BioGRID) [PMID 32296183]; COL4A5 (IntAct/BioGRID) [PMID 32296183]; CTSA (BioGRID) [PMID 32296183]; CTXN3 (IntAct/BioGRID) [PMID 32296183]; CYB561 (IntAct/BioGRID) [PMID 32296183]; CYB561A3 (IntAct/BioGRID) [PMID 32296183]; CYB561D2 (IntAct/BioGRID) [PMID 32296183]; CYB5B (IntAct/BioGRID) [PMID 32296183]; DDX19B (IntAct/BioGRID) [PMID 28514442, 33961781].
CD79A interacts with DEFB127 (IntAct/BioGRID) [PMID 32296183]; DEGS1 (IntAct/BioGRID) [PMID 28514442, 33961781]; DOLK (IntAct/BioGRID) [PMID 32296183]; EDDM3B (IntAct/BioGRID) [PMID 32296183]; EHD1 (BioGRID) [PMID 33961781]; EMC6 (IntAct/BioGRID) [PMID 32296183]; EMP1 (IntAct/BioGRID) [PMID 32296183]; EMP3 (IntAct/BioGRID) [PMID 32296183]; FA2H (IntAct/BioGRID) [PMID 32296183]; FAM241B (IntAct/BioGRID) [PMID 32296183]; FANCA (BioGRID) [PMID 14499622]; FATE1 (IntAct/BioGRID) [PMID 25416956, 32296183]; FAXDC2 (IntAct/BioGRID) [PMID 32296183]; FBXO27 (BioGRID) [PMID 33961781]; FCAR (HPRD) [PMID 10438530]; FDFT1 (IntAct/BioGRID) [PMID 32296183]; FFAR3 (IntAct/BioGRID) [PMID 32296183]; FKBP8 (IntAct/BioGRID) [PMID 32296183]; FN1 (IntAct) [PMID 18243143]; FUNDC2 (IntAct/BioGRID) [PMID 32296183]; FXYD3 (IntAct/BioGRID) [PMID 32296183]; FYN (HPRD) [PMID 1506682, 8183901, 9531288]; FZD6 (BioGRID) [PMID 33961781]; GALNT15 (IntAct/BioGRID) [PMID 32296183]; GHITM (BioGRID) [PMID 33961781].
CD79A interacts with GIMAP1 (IntAct/BioGRID) [PMID 32296183]; GJB1 (IntAct/BioGRID) [PMID 32296183]; GPR42 (IntAct/BioGRID) [PMID 32296183]; GTPBP6 (IntAct/BioGRID) [PMID 28514442, 33961781]; HACD4 (IntAct/BioGRID) [PMID 32296183]; HARS2 (IntAct/BioGRID) [PMID 28514442, 33961781]; HCLS1 (BioGRID/HPRD) [PMID 7927516]; HMOX1 (IntAct/BioGRID) [PMID 32296183]; HMOX2 (IntAct/BioGRID) [PMID 32296183]; IER3 (IntAct/BioGRID) [PMID 32296183]; IGHM (HPRD) [PMID 9561918, 19155498]; INSIG2 (IntAct/BioGRID) [PMID 32296183]; ITGAM (IntAct/BioGRID) [PMID 32296183]; JAGN1 (IntAct/BioGRID) [PMID 32296183]; JCHAIN (HPRD) [PMID 1292512]; LAMB1 (IntAct/BioGRID) [PMID 32296183]; LCK (HPRD) [PMID 10748115]; LEPROTL1 (IntAct/BioGRID) [PMID 32296183]; LHFPL5 (IntAct/BioGRID) [PMID 32296183]; LPAR3 (IntAct/BioGRID) [PMID 32296183]; LTC4S (IntAct/BioGRID) [PMID 32296183]; LYN (HPRD) [PMID 1506682, 8183901, 9531288]; MALL (IntAct/BioGRID) [PMID 32296183]; MARCHF2 (IntAct/BioGRID) [PMID 32296183]; METTL15 (IntAct/BioGRID) [PMID 28514442, 33961781].
CD79A interacts with MFF (IntAct/BioGRID) [PMID 32296183]; MFSD12 (IntAct/BioGRID) [PMID 32296183]; MFSD5 (IntAct/BioGRID) [PMID 32296183]; MFSD6 (IntAct/BioGRID) [PMID 32296183]; MGLL (IntAct/BioGRID) [PMID 32296183]; MICU1 (IntAct/BioGRID) [PMID 28514442, 33961781]; MMD2 (IntAct/BioGRID) [PMID 32296183]; MOSPD3 (IntAct/BioGRID) [PMID 32296183]; MS4A13 (IntAct/BioGRID) [PMID 32296183]; MTG2 (IntAct/BioGRID) [PMID 28514442, 33961781]; MTPAP (IntAct/BioGRID) [PMID 28514442, 33961781]; MYADM (IntAct/BioGRID) [PMID 32296183]; MYADML2 (IntAct/BioGRID) [PMID 32296183]; NAGLU (BioGRID) [PMID 33961781]; NAT8 (IntAct/BioGRID) [PMID 32296183]; NEK4 (IntAct/BioGRID) [PMID 28514442, 33961781]; NEU1 (IntAct/BioGRID) [PMID 32296183]; NGLY1 (BioGRID) [PMID 33961781]; NINJ2 (IntAct/BioGRID) [PMID 32296183]; NIPAL3 (IntAct/BioGRID) [PMID 32296183]; NKG7 (IntAct/BioGRID) [PMID 32296183]; NME4 (IntAct/BioGRID) [PMID 28514442, 33961781]; NOCT (IntAct/BioGRID) [PMID 28514442, 33961781]; NOMO1 (BioGRID) [PMID 33961781]; NR2F2 (BioGRID) [PMID 33961781].
CD79A interacts with NSUN3 (IntAct/BioGRID) [PMID 28514442]; ODR4 (BioGRID) [PMID 33961781]; ORMDL2 (IntAct/BioGRID) [PMID 32296183]; OTOP2 (IntAct/BioGRID) [PMID 32296183]; PEX16 (IntAct/BioGRID) [PMID 28514442, 33961781]; PEX6 (IntAct/BioGRID) [PMID 28514442, 33961781]; PGAP2 (IntAct/BioGRID) [PMID 32296183]; PIGR (HPRD) [PMID 7989333]; PKMYT1 (IntAct/BioGRID) [PMID 32296183]; PLP2 (IntAct/BioGRID) [PMID 32296183]; PLPP6 (IntAct/BioGRID) [PMID 32296183]; PLPPR2 (IntAct/BioGRID) [PMID 32296183]; PNLIPRP1 (IntAct/BioGRID) [PMID 32296183]; PRAF2 (IntAct/BioGRID) [PMID 32296183]; PTCH1 (IntAct/BioGRID) [PMID 32296183]; PTPMT1 (IntAct/BioGRID) [PMID 28514442]; PTPN6 (HPRD) [PMID 7539038]; PTPRC (BioGRID/HPRD) [PMID 7516335]; RAB29 (BioGRID) [PMID 33961781]; RDH11 (BioGRID) [PMID 33961781]; REEP6 (IntAct/BioGRID) [PMID 32296183]; RHO (IntAct/BioGRID) [PMID 32296183]; RPL23 (IntAct/BioGRID) [PMID 28514442, 33961781]; RTP2 (IntAct/BioGRID) [PMID 32296183]; SACM1L (IntAct/BioGRID) [PMID 32296183].
CD79A interacts with SEC22B (IntAct/BioGRID) [PMID 32296183]; SERP1 (IntAct/BioGRID) [PMID 32296183]; SFTPC (IntAct/BioGRID) [PMID 32296183]; SLC10A7 (IntAct/BioGRID) [PMID 28514442, 33961781]; SLC12A2 (BioGRID) [PMID 33961781]; SLC12A7 (BioGRID) [PMID 33961781]; SLC13A4 (IntAct/BioGRID) [PMID 32296183]; SLC13A5 (IntAct/BioGRID) [PMID 32296183]; SLC16A12 (IntAct/BioGRID) [PMID 32296183]; SLC16A13 (IntAct/BioGRID) [PMID 32296183]; SLC25A30 (IntAct/BioGRID) [PMID 28514442, 33961781]; SLC25A33 (BioGRID) [PMID 33961781]; SLC25A4 (BioGRID) [PMID 33961781]; SLC26A6 (IntAct/BioGRID) [PMID 28514442]; SLC27A1 (BioGRID) [PMID 33961781]; SLC27A4 (BioGRID) [PMID 33961781]; SLC2A8 (IntAct/BioGRID) [PMID 28514442, 33961781]; SLC30A2 (IntAct/BioGRID) [PMID 32296183]; SLC35B1 (IntAct/BioGRID) [PMID 32296183]; SLC35B4 (IntAct/BioGRID) [PMID 32296183]; SLC38A1 (IntAct/BioGRID) [PMID 32296183]; SLC39A2 (IntAct/BioGRID) [PMID 32296183]; SLC39A9 (IntAct/BioGRID) [PMID 32296183]; SLC41A1 (IntAct/BioGRID) [PMID 32296183]; SLC41A2 (IntAct/BioGRID) [PMID 32296183].
CD79A interacts with SLC46A3 (IntAct/BioGRID) [PMID 32296183]; SLC66A2 (IntAct/BioGRID) [PMID 32296183]; SLC6A12 (IntAct/BioGRID) [PMID 32296183]; SLC7A1 (IntAct/BioGRID) [PMID 32296183]; SMCO4 (IntAct/BioGRID) [PMID 32296183]; SMIM3 (IntAct/BioGRID) [PMID 32296183]; SPG7 (IntAct/BioGRID) [PMID 28514442]; STRIT1 (IntAct) [PMID 32296183]; STX12 (IntAct/BioGRID) [PMID 32296183]; STX3 (IntAct/BioGRID) [PMID 32296183]; STX8 (IntAct/BioGRID) [PMID 32296183]; SYK (BioGRID/HPRD) [PMID 1569106, 7500027, 7538118]; SYNJ2BP (IntAct/BioGRID) [PMID 32296183]; TECR (IntAct/BioGRID) [PMID 32296183]; THBD (IntAct/BioGRID) [PMID 32296183]; TICAM2 (BioGRID) [PMID 33961781]; TM4SF19 (IntAct/BioGRID) [PMID 32296183]; TM4SF4 (IntAct/BioGRID) [PMID 32296183]; TMBIM6 (IntAct/BioGRID) [PMID 32296183]; TMED7 (BioGRID) [PMID 33961781]; TMED7-TICAM2 (BioGRID) [PMID 33961781]; TMEM107 (IntAct/BioGRID) [PMID 32296183]; TMEM11 (IntAct/BioGRID) [PMID 32296183]; TMEM128 (IntAct/BioGRID) [PMID 32296183]; TMEM131L (BioGRID) [PMID 33961781].
CD79A interacts with TMEM140 (IntAct/BioGRID) [PMID 32296183]; TMEM147 (IntAct/BioGRID) [PMID 32296183]; TMEM14B (IntAct/BioGRID) [PMID 32296183]; TMEM176A (IntAct/BioGRID) [PMID 32296183]; TMEM187 (IntAct/BioGRID) [PMID 32296183]; TMEM19 (IntAct/BioGRID) [PMID 32296183]; TMEM218 (IntAct/BioGRID) [PMID 32296183]; TMEM222 (IntAct/BioGRID) [PMID 32296183]; TMEM229B (IntAct/BioGRID) [PMID 32296183]; TMEM239 (IntAct/BioGRID) [PMID 32296183]; TMEM243 (IntAct/BioGRID) [PMID 32296183]; TMEM254 (IntAct/BioGRID) [PMID 32296183]; TMEM262 (IntAct/BioGRID) [PMID 32296183]; TMEM42 (IntAct/BioGRID) [PMID 32296183]; TMEM67 (BioGRID) [PMID 33961781]; TMEM86A (IntAct/BioGRID) [PMID 32296183]; TMEM86B (IntAct/BioGRID) [PMID 32296183]; TMPPE (IntAct/BioGRID) [PMID 32296183]; TNFRSF10C (IntAct/BioGRID) [PMID 32296183]; TRAM1L1 (IntAct/BioGRID) [PMID 32296183]; TRARG1 (BioGRID) [PMID 32296183]; TRMT2A (BioGRID) [PMID 33961781]; TSNARE1 (IntAct/BioGRID) [PMID 32296183]; TSPAN2 (IntAct/BioGRID) [PMID 32296183]; TSPO2 (IntAct/BioGRID) [PMID 32296183].
CD79A interacts with TTC28 (IntAct/BioGRID) [PMID 28514442, 33961781]; TUBA4A (IntAct/BioGRID) [PMID 28514442]; TUBB3 (IntAct/BioGRID) [PMID 28514442]; TUBB8 (IntAct/BioGRID) [PMID 28514442, 33961781]; TYK2 (IntAct/BioGRID) [PMID 28514442, 33961781]; UBE2J1 (IntAct/BioGRID) [PMID 32296183]; UBIAD1 (IntAct/BioGRID) [PMID 32296183]; UFSP2 (IntAct/BioGRID) [PMID 28514442, 33961781]; UNC93B1 (IntAct/BioGRID) [PMID 32296183]; USP30 (IntAct/BioGRID) [PMID 28514442]; VAMP3 (IntAct/BioGRID) [PMID 32296183]; VAPA (IntAct/BioGRID) [PMID 32296183]; VAPB (IntAct/BioGRID) [PMID 32296183]; VTI1B (IntAct/BioGRID) [PMID 32296183]; WFDC2 (IntAct/BioGRID) [PMID 32296183]; WFS1 (IntAct/BioGRID) [PMID 32296183]; YIF1A (IntAct/BioGRID) [PMID 32296183]; YIPF4 (IntAct/BioGRID) [PMID 32296183]; YIPF6 (IntAct/BioGRID) [PMID 32296183]; ZDHHC15 (IntAct/BioGRID) [PMID 32296183]; ZDHHC22 (IntAct/BioGRID) [PMID 32296183]; ZNG1A (BioGRID) [PMID 33961781].